Disease: primary autosomal recessive microcephaly 4
Species: Homo sapiens
Database: Rat Genome Database disease ontology annotations
Description: A primary autosomal recessive microcephaly that has material basis in homozygous or compound heterozygous mutation in the KNL1 gene on chromosome 15q15.
Identifier: DOID:0070291
Synonyms: CASC5 & KNL1-RELATED DISORDERS; MCPH4
Parent terms: is a autosomal recessive primary microcephaly
Evidence codes: EXP inferred from experiment; IAGP association of genotype and phenotype

Genes annotated directly (1):
- KNL1 (kinetochore scaffold 1): EXP from CTD; IAGP from ClinVar; IAGP from OMIM; 4 more
